Organism: Bos taurus
Source: Gene Ontology annotations
Aspect: biological process
Evidence codes: IBA biological aspect of ancestor

Genes annotated directly (2):
- PROM1 (prominin 1): involved in, IBA
- PROM2 (prominin 2): involved in, IBA

Further genes annotated to more specific terms (2):
ESPN, NHERF1

GO term: microvillus organization
A process that is carried out at the cellular level which results in the assembly, arrangement of constituent parts, or disassembly of a microvillus, a thin cylindrical membrane-covered projection on the surface of a cell.
Identifier: GO:0032528
Synonyms: microvillus organisation
Parent terms: is a plasma membrane bounded cell projection organization
Child terms with annotated genes: microvillus assembly (2)
